# GO0043271 negative regulation of ion transport

Organism: Mus musculus
Source: miEAA, miRWalk GO mature

microRNAs (4):
mmu-miR-7b-5p mmu-let-7b-5p mmu-miR-301b-3p mmu-miR-19b-3p
